# H3K9me3_CH12.LX_mm9_3

Organism: Mus musculus (genes given as human orthologs)
Source: Harmonizome dataset ENCODE Histone Modification Site Profiles
Set type: histone modification site profile
Association: gene-histone modification site profile associations by modification of histone near gene in cell line
Measurement: histone DNA-binding by ChIP-seq

Genes (1050):
HSPA1A, DECR2, SGCE, NTN1, C3orf70, SOX21, SEMA3D, P2RY1, ZNF354B, PCDHGB5, UBE2QL1, SLC36A3, SPRY2, CACNG4, RCAN2, PPARG, CHRNA7, CAMK2N2, MAGEL2, TFAP2A, UGT8, KLF4, PPFIA2, PDHA2, PRAMEF12,
ADCY8, OBSCN, PRAMEF17, CDK5R2, SCN9A, IZUMO1, PCDH7, RAC2, MYRIP, ADAMTS2, KCNN2, SYCN, DNAI2, SOX4, BASP1, CLMB, BMP6, HDDC3, CLCN4, HSPA1L, TFAP2B, MAGEB2, IFNA6, EID2, NLGN1,
PARP12, NEGR1, PRDM6, WDR35, FGF11, TMPRSS15, RAC3, PAK5, TRIM54, STMN2, JAM3, PCDH9, DIPK2A, RFLNA, TBR1, ALX3, TMEM229A, PCDHB15, KPNA1, AMER2, FAM171A2, MAPK8IP1, OR8U1, PCDH20, LHX1,
CNR1, TAS2R31, SCAF4, OR1D2, SNX7, CLDN5, MME, AR, GSG1, FBLL1, POU3F3, DCAF12L2, NPAS2, DACH1, GATA6, TRIM67, GPC2, NKTR, TMEM270, EGR1, ZNRF4, SCOC, SNAP91, TNFAIP2, CFAP91,
CEP164, UNC93A, ETNK2, SGCZ, OVOL1, SCARF2, POU4F2, C8orf34, CDH2, CIB2, NPNT, SYCE3, VAMP3, CDX1, CCR6, OR5M9, RETNLB, HYKK, GALNT3, AJM1, SULF2, SH3RF3, SLC24A2, PCDHA4, CTIF,
ZRSR2P1, GABBR2, DNAH8, PCDHB9, DRGX, ADCY2, PKD2, UBQLN2, FAM135A, FIGNL2, FBP2, ACTG1, CREG2, SPOUT1, DAZL, SKOR2, EGR3, IFNE, COMP, CCDC85A, FSTL4, FOXB2, SP5, FANCF, HCN1,
MAGEB1, ARHGAP42, MTCL1, CXADR, CEBPB, MARVELD1, ASPNAT, NUDT12, FEV, PPP2R2C, CADPS, SYCP2, ZNF14, CXCL16, MDGA1, GJC1, NOVA1, LUZP2, EVA1C, CDH7, GRID2, CERS6, DLX1, MMP16, LARGE1,
FAM20C, TDH, OR4A16, MMP17, EPOP, MKX, PGR, SEMA6A, MIR668, SIM2, SP9, TRIL, COPS7A, IHH, LHX8, CYP7B1, OR14J1, ADARB1, SMARCA5, ZFP2, BAHCC1, GPC6, BOLL, OXGR1, SCN8A,
OR5M10, VIPR1, DIRAS2, TNFRSF21, SPOCK2, GAD1, HDAC7, ADCYAP1, FBXO46, HS3ST3A1, PCDHGA11, KCTD8, OR56B1, TCFL5, NAGS, NRG1, CYP21A2, ROR2, SH3GL2, ZFYVE28, CDKN1C, OVOL2, HS3ST4, ATP10A, CDH12,
UNC5C, ADCY5, HOXD11, ZNF354A, MTUS2, OR4C15, EFNB2, ZNF704, ADGRL4, NKAIN2, CBLN2, GPR158, OGFOD3, ZNF385B, PCDHA11, EIF2B5, OSR2, DSCAM, UBE2U, FZD9, SELENON, GLRA3, ADAMTS18, GAS1, KRTAP4-8,
WFDC12, RILP, PCDHA6, KTN1, XKR4, SPRR1A, HTATIP2, OR5M1, ACTL6B, IGF2BP1, CYP3A5, CTBP2, HCN4, SUSD3, CDH22, SALL3, PCDHA2, TMEM132B, FOXP2, SLC5A5, NCAPG2, ASCL1, PROB1, CADM2, NBL1,
CCDC69, ANAPC4, FZD8, RAP1GDS1, C2CD4B, WT1, NXPH1, LRRC7, PCDHGB4, ADAMTS19, RASGRF2, PCDH11X, HTR7, TMTC3, IRS2, ENOX1, PAWR, PTGER3, SEC24C, ZBTB16, TYMP, KCNC1, PTPN13, SLIT2, OR4A5,
CAVIN1, RUNX1T1, SPRR2E, FZD1, LMX1B, VWC2, MIR137, FJX1, NT5C2, NXNL1, SGSM1, SYDE2, OR5J2, APLP1, TRIM47, OR5M11, GAS2, DOCK7, GALNT4, ELFN1, CACHD1, KLHL22, RABEP2, ENDOU, GPRC5C,
SUSD1, DISC1, FAM234A, CLEC12A, C6orf141, TRAT1, TAS2R42, CGAS, PCDHA9, CNNM1, PCDHGA12, ATF3, PCDHGA5, CARD14, KCNG2, SLC17A6, DCC, ASB2, SEZ6, STAC2, GDF7, PCDHAC2, CHAT, ARHGEF7, DCAF12L1,
INSM2, CEBPA, WNT9A, BRINP3, TTC34, NMRAL1, EPHB3, POU3F2, PCDHB14, AP1B1, SHANK3, GCGR, NRARP, TREH, FOXE1, BARX1, PCDHB5, PCDHA3, ALX1, ACE3P, KRT6B, NF2, EPPK1, FGFR3, OR5AR1,
IGSF21, SPATA21, PCDHB11, PLCXD2, SOWAHA, FZD5, TIMD4, FOXF2, ADRA1D, ANKEF1, HMX1, GALNT13, KLF9, EPHA6, PCDHA1, AMOT, TUSC1, ZNF641, MIR326, CDR2L, GNAI1, GALR2, HTR1B, LIN28A, EFCAB6,
EBF2, FOXD1, ERBB4, LHFPL5, EPHA5, ATP8B1, TRIM17, RAB37, LGI2, PDE4A, EGR4, TMEM200B, EPAS1, PTGDR2, HS3ST5, SATB1, UPK3B, NIT1, CACNG1, GFRA1, OR5V1, CLIC6, NKX6-2, MSX1, SOX30,
EDIL3, TTC21B, ABCD2, C2CD4D, MEIS1, MIR485, FOXD4, SGMS1, CBLN1, LHX2, PCDHA7, KL, ZAR1, LRRIQ1, HGF, AIRN, AJUBA, KLHL29, ENPP3, FSHB, KCNC4, PGBDF, JAG2, ANKRD34B, LHX5,
SLIT3, OR5D14, CNTNAP2, NEFM, ZIC3, MEP1A, MKRN3, MB21D2, EMB, GRB10, TBX6, CNTN6, ADRA2C, RFFL, MTERF1, POU3F4, RANBP17, CNTNAP5, KIAA0513, MAML2, NCOA4, GABRG1, TASOR, ACOT9, MUC15,
SENP6, GPR25, SOX2, OTOP3, SEMA3E, KCNA6, FBXL7, B4GALNT1, SLC6A15, HOXA5, NPTXR, GABRB3, SPRY1, FOXB1, SYNM, DLGAP2, PLCB4, PFDN2, GPR149, OR8J3, PCDH1, CHSY3, CYP2J2, GALNT17, TFAP2D,
ZBTB7C, PCDHA8, CD300A, MIR103A1, ASTN2, SEC22A, C1orf87, ATP9A, ASXL3, ADRB2, TCP10L3, MIR551B, ADGRL3, FAM78B, SUMO3, SOX12, DDN, PRDM12, PCDHB6, NOL4, EMX2OS, SIDT1, KCNK9, OR5M3, AMY2B,
NKX3-2, WASF3, FGFR2, MARCHF11, SPRR2F, TENM4, SLC8B1, SEPTIN14, VWA5B2, NOTCH4, TPBG, SLITRK1, ZNF595, HSPA1B, CIMIP4, EDC3, BMP7, CDC14B, NEFL, SHISA6, HOXD13, ADAMTS5, GPR150, MYO10, EGR2,
ACSS3, KRTAP22-2, TRIM52, SEMA5B, SYT10, SRXN1, C2orf72, CCDC177, GSX1, SPRR2D, NAV3, PCDH10, ATG4C, IL7, EXT1, SH3GL3, ZCCHC3, ZCCHC14, OASL, PCDHB7, OR5D16, ADAP2, EFNA5, ANKRD36, AMOTL2,
TPBGL, SLC15A5, N4BP3, FAM181B, PDCD7, LRRC4C, SPRR2G, OXTR, ADCY9, RTRAF, KIF26A, PAX9, PHOSPHO1, MYOM2, ZNF536, MAF, TRANK1, KIF26B, RNF220, ADRA2A, COL11A1, AADACL3, TRPS1, OLIG2, AVPR1A,
DYNLL2, VAX1, PIGZ, LINGO2, KLHL1, EMX1, GRIN3A, UNC5B, LRFN3, SULT2A1, TFAP2C, ZNF462, ABHD15, FLT1, KANK4, CDH18, GRID1, RNF130, SPATS2L, LRATD1, GBE1, KRTAP12-1, RNF187, C3orf80, HOXB7,
GIPR, CEP290, PLK5, HSPA2, IGF2-AS, ANKRD34A, SLCO3A1, RIMS2, CDH9, EMX2, FAT4, DSEL, TMPRSS12, MLXIPL, BICC1, MAB21L1, NRBP2, FRMD3, FSCB, HMX3, TSC22D1, CD40, SLITRK2, PCDHB18P, PRKCZ,
CACNA2D1, PAQR9, PCDHGB6, KCNK12, VSTM2B, MAN1C1, FOXC2, HOXD10, ANO3, IRS1, HAND2, BHLHE22, INA, MYF5, KCTD17, HES2, ADRB1, KCNIP4, NTS, CHL1, LBX1, ONECUT3, MGAT5B, CRIP2, PCBP2,
NPR3, KBTBD6, OR8I2, CFAP107, KLF2, PPL, HPGD, NKX2-4, FAM241B, POU3F1, GP5, PCLO, TESC, FOXQ1, OR4C6, CHST2, EN2, REG3G, FST, TMEM102, KRTAP24-1, NCAM2, DTD2, NKX6-1, LRG1,
APBA2, SMAD6, ECEL1, GRIN2B, PCDHA10, TRIM71, FBN2, KRT32, KRTAP4-9, KCND2, C20orf96, CELSR3, LRFN5, OR5L2, GRM6, PPP1R36, SLC9A2, ZIM3, YAP1, PCDHAC1, CABLES1, CIMAP1B, C8orf48, ZMYND15, ZNF503,
CTRB1, TCF7L1, C1QL1, NTNG1, LELP1, NOG, FOXC1, BRWD1, GNAS, CYP39A1, MAPT, TMEM132E, IGF2R, CRHR1, TMEM121, FGF8, NLRP5, PEG10, ASB18, TNXB, RIMBP3, SPMIP4, KCNG3, WNT3, PRPH,
CACNA1B, OR6F1, NPTX1, DMRTA2, SHISA3, SGO2, RPRM, BTBD3, SNURF, GABRA2, PAX2, RBFOX3, GUCA1B, CELSR2, DCLK1, ASCL2, PCDHB8, FOXF1, SLC18A3, GRAMD4, STAG3, MIR1251, RASGEF1C, NR2F2, CKB,
OR5P2, AKAIN1, HSF4, SCYL1, PDGFB, TLX2, PRMT8, NPR1, TESMIN, SPRR1B, ARHGAP22, TBX18, GCHFR, ADCY1, IGSF9B, HTR1A, PCDHB17P, SYNDIG1, SLC24A3, FAM43B, NEUROG2, ANO5, HTRA4, APOBEC3B, IGDCC4,
FEZF2, GRIK3, SRGAP1, MDGA2, CDH8, PRB1, MIR323B, DSP, GRHL2, CD300LD, ONECUT1, PTPRD, HOMER2, EPB41L4A, MAGEB17, JAKMIP3, LORICRIN, TRIO, BARHL2, H1-7, ZIC2, PKIA, SLC9A9, RPL10L, JMJD1C,
NEFH, DGKE, NEURL1, FOXI3, KCNV1, FZD7, BTNL2, SDK2, NKX2-3, SALL1, CA2, TRAM1L1, KRTAP19-5, SSPN, CYP26A1, PPP1R3D, MAST4, RASSF9, KCNA3, DLX2, ESRRG, CDC50B, MIR154, GJB4, IMPACT,
NDN, HOXC13, FEZF1, PCDHGC3, NELL2, PCDH8, ESRP2, SEMA3A, HS6ST3, TOM1L1, BEAN1, SLC25A27, EFCC1, PLD4, KLC3, MAFA, SOX3, TWIST1, KRTAP1-4, CCDC125, CLDN7, HDAC5, GPR62, NPTX2, KCNJ3,
MYF6, HNF1B, JPH3, ID4, AK5, ANKRD63, ABCG2, SNORD37, RBMXL2, PCDHA5, FOXA2, CABP7, CDX2, BMP2, PCDHB1, PRICKLE2, PTCHD3, IGF2, DPYS, RPH3AL, GAB1, CELSR1, WSCD1, PTCHD4, FBLIM1,
FOXL2, UTF1, TNIP1, IGFBP3, TBX21, H1-10, EVX2, SLC35F1, PHYHIPL, SPRR2B, SPRR4, MYO1B, MED12L, REG1B, WNT3A, IRGC, ISM1, PCDHGB2, WNT8B, GALNTL6, OLIG1, ADRA1A, C1QL4, PROCA1, C8B,
ZNF423, GSC, NNAT, PFN4, IGF2BP2, BNC2, ARHGDIA, NBEA, PXDC1, GAL3ST1, SMIM17, FAM228B, DMWD, SOX1, SLC2A7, HOXB5, ANKRD66, ZBTB40, DACT1, KIF14, ANKRD33, GALNT10, GSTT4, LDOC1, ADGRB3,
EIF5A2, COL2A1, OR8K1, RAX, ARHGEF17, TRHDE, TMEM121B, SPRR3, FAM217B, KRTAP9-9, CCT6B, RASGRF1, GPR27, EPHA8, SLC22A12, AQP5, NTRK3, PLA2G7, IKZF1, TYRP1, CTNNA1, SV2C, EPHA7, LRRC4, SOCS3,
CSHL1, FUT9, KCNJ6, NRXN1, SPOCK3, WNT1, SSTR1, DOP1B, KRTAP16-1, STC2, HAPLN2, MAP3K21, PCDHGA10, CDH10, LRRTM1, FOXD2, MEGF9, RIMKLB, PABPC4L, CRISP2, P3H2, KHDRBS2, SLITRK4, TGFA, UNC5D,
PCDHA12, NSD1, PDE10A, SLC38A4, OR14C36, BCL2L14, HOXA7, OR5AS1, LURAP1L, DBX1, SIX2, ZFHX4, BMP8B, SHISA9, HOXA6, ACOT4, PREX2, RMST, LYZL4, UGGT2, PCDHGB7, FGF4, TBX1, M1AP, KRTAP12-2,
SLC25A19, GOLIM4, ONECUT2, NR2E1, RASSF10, FZD2, PYGO1, GP1BB, KY, OR10AD1, TWIST2, PRR23A, DPP10, SOX11, NDST4, PCDHGB3, LIN7A, ENDOG, BGLAP, POU4F3, PCDHGB1, HSF5, NOTUM, INSM1, ALDH1A2
